GO term: RNA cap binding complex
Species: Rattus norvegicus
Database: Gene Ontology annotations
Description: A protein complex that binds to an RNA cap structure to mediate RNA processing and/or translation initiation.
Identifier: GO:0034518
Parent terms: is a intracellular protein-containing complex
Child terms with annotated genes: nuclear cap binding complex (4); eukaryotic translation initiation factor 4F complex (6)
Aspect: cellular component
Evidence codes: IEA electronic annotation; ISO sequence orthology

Genes annotated directly (2):
- Ncbp1 (nuclear cap binding protein subunit 1): part of, IEA; ISO
- Ncbp2 (nuclear cap binding protein subunit 2): part of, ISO

Further genes annotated to more specific terms (8):
- Eif4g1 (eukaryotic translation initiation factor 4 gamma 1)
- Otud6b (OTU deubiquitinase 6B)
- Eif4e (eukaryotic translation initiation factor 4E)
- Ncbp3 (nuclear cap binding subunit 3)
- Snupn (snurportin 1)
- Eif4e1b (eukaryotic translation initiation factor 4E family member 1B)
- Eif4g2 (eukaryotic translation initiation factor 4, gamma 2)
- Eif4a2 (eukaryotic translation initiation factor 4A2)
